# NAGPA-AS1

Organism: Homo sapiens
Source: Enrichr library lncHUB lncRNA Co-Expression
Set type: genes whose expression correlates most with the named gene across public RNA-seq samples
Resource: https://amp.pharm.mssm.edu/lnchub/

Genes (100):
DOCK3, ZBTB4, INPP5J, LYRM9, FSCN2, TMT1A, NICN1, ABHD14A, OTOS, SNTA1, PDE8B, C22orf39, ESAM, PEBP1, SLC4A5, SLC26A7, TSHR, SORBS2, CPQ, PRDM16, TPMT, LPCAT2, ADCY9, TMEM243, SFTA3,
GRIN2C, NALF2, DUOX2, CYRIA, NPNT, FOXE1, FAM167A, WSCD2, C16orf89, HHEX, TG, CMTM4, RCBTB1, PBX3, ATOH8, ATP8A1, LRRC2, RILP, SERGEF, ENTREP1, LGI3, VSTM4, SLC26A4, CLN5, DUOXA1,
NKX2-1, GAL3ST3, KHDRBS2, ST6GALNAC3, AK1, C16orf46, PLEKHH1, UST, PAX8, MT1F, LHPP, DRC11, LURAP1, PTPN21, RHOBTB2, PBXIP1, TMEM50B, ID4, TRMT9B, LIPG, NDFIP1, TMEM245, FAM184A, DIO2, PLPP3,
SLC25A29, KCNJ16, TXNL1, TPO, HIRA, SLC25A23, RSPH6A, FRMD3, DIO1, LMO3, DNAJC28, IVD, ST6GAL2, TEF, ADIG, KCNAB1, ST3GAL1, SELENOV, DUOX1, IYD, MPPE1, ATP13A4, MTCH1, STX12, PEBP4
